SPTBN1
Homo sapiens, Harmonizome dataset Pathway Commons Protein-Protein Interactions

spectrin, beta, non-erythrocytic 1. Spectrin is an actin crosslinking and molecular scaffold protein that links the plasma membrane to the actin cytoskeleton, and functions in the determination of cell shape, arrangement of transmembrane proteins, and organization of organelles. It is composed of two antiparallel dimers of alpha- and beta- subunits. This gene is one member of a family of beta-spectrin genes. The encoded protein contains an N-terminal actin-binding domain, and 17 spectrin repeats which are involved in dimer formation. Multiple transcript variants encoding different isoforms have been found for this gene. [provided by RefSeq, Jul 2008] (NCBI Entrez Gene Database, 6711)

Link: http://www.ncbi.nlm.nih.gov/gene/6711
Set type: interacting protein
Association: protein-protein associations from low-throughput or high-throughput protein-protein interaction data
Measurement: association by data aggregation

Genes (2444):
YARS1, ZNF687, ALDH18A1, ACACA, PLS1, HNRNPM, KRT7, ADD1, TMED2, RSF1, HOOK1, IFRD1, RPLP1, DLD, RAC1, KRT33B, FLII, TGFB1, MED12, CPSF7, NME1, TUBB, ARF3, NADSYN1, SPIN1,
EPB41L2, DNMT1, TARDBP, NKTR, HELLS, EIF4A3, VIPAS39, ARCN1, RPL36, PMVK, CASK, SHMT1, HSP90AB2P, FIP1L1, FMR1, KCNH2, COASY, ESYT2, NFKB2, PDHB, GDI1, AMPD1, CIRBP, TUBB2A, TRRAP,
VSNL1, COXFA4, LASP1, SDHB, RAB14, NUP188, TEC, KIF21A, TPT1, SRSF3, MORF4L2, CHP1, SNX5, SERPINH1, PDLIM7, SRP72, MOB1A, TCOF1, EPDR1, DPF2, CDC73, POLR3E, BAG6, SUN2, SF3B2,
SLC30A9, TKFC, ZNF106, ATG5, SEC23B, QPCTL, USP10, VPS29, H2AJ, RPS6KB2, ARPC1A, HSP90AB1, AKT1S1, TAB1, PLXNB2, DOK7, DDX54, MELK, ZFPL1, VPS18, PABPC1, DDX27, TGM3, QKI, CSNK1A1,
DMAP1, AGL, SKP1, IFT54, PKP3, EIF3K, ADRM1, LMO7, BZW1, EPB41L5, FOXK1, FOXK2, HGS, KRT8, RAB17, PSPC1, EIF2S2, MTAP, TAOK1, NAP1L1, SRI, DHX30, DDX23, LIMS1, NUAK1,
API5, RPL6, VPS16, HNRNPA3, VAMP8, RPL12, NBN, CD81, CDCP1, MPP1, KRT71, USP24, ATAD3A, DDX46, TALDO1, RPS6KA3, SNRPF, GOLPH3, RPN1, BCL2L2-PABPN1, CAPG, LETM2, CHD1L, LRRK1, NCOA7,
RNF2, PRPF39, DNAJB11, KIF1A, MTREX, HERC2, POP1, RAB11FIP5, NDUFA9, CAPN1, RAD50, ACLY, WDR26, RPA2, H2BC17, SMN2, CAMK2D, WDR18, KRT75, RFC3, BAG2, SPECC1L, SUB1, CHTOP, UBA5,
COMT, AQR, FBXO6, ZFYVE1, LANCL1, IPO8, MOB4, TTLL12, RAB21, AZGP1, GNAI2, SLC25A5, LSM2, RPL11, NIBAN2, DBN1, EIF2B2, MYO3B, FYTTD1, PARVB, OGT, AP2B1, ILF2, HNRNPCL1, POTEE,
PSMC5, GPS2, GEMIN5, PSMC1, PRDX3, GNL2, ARRB2, PTK2B, ANLN, CDK9, SACK1H, AGO3, ENAH, CALM1, UTRN, PCBP2, CSTF3, GABARAPL1, SLIRP, DDR1, RIOK1, SEPTIN10, RHEB, SYNJ2BP, UNC93B1,
LARP4B, CHMP2A, COPB2, LYPLA2, LIMA1, SORBS1, WNK3, COPG2, SCCPDH, ARHGEF1, H2BC12L, AGO1, GM2A, CASP3, HSDL2, EXOSC2, AP2A2, KPNA1, DHX36, PRRC1, SRSF9, TUBA8, RSBN1, DDX19B, ASNS,
EZR, ACTBL2, VAV3, NIF3L1, FANCD2, ZNF174, GARS1, POLR3D, PSMA7, BIN1, AGRN, SFI1, KRT3, TRIP13, CCT2, KIF27, INPPL1, PRMT5, UBE2O, NOP2, PGAM5, MACROD1, SEPTIN7, PSMD3, CTTN,
ADARB2, STAT3, RIMS1, KEAP1, ARGLU1, UBB, RHOB, GOLGB1, IMPDH2, PTER, AHSA1, TRIM24, HNRNPA1, DDX42, HDAC2, SFN, RANBP1, COPS8, RPS12, INTS6, SUMO1, BLOC1S6, TOP1, ACTG2, ANK2,
SMARCA5, CLNS1A, QARS, IQSEC1, RFC4, H2AC12, IPO5, PSMD9, TIMM50, VCP, VASP, THOC1, SIK3, HNRNPUL2, C1QBP, ANXA1, HPRT1, PLA2G4B, MRPL13, BCL7C, RAB6A, TSG101, PSMB6, LRRC1, TRIM21,
PDCD10, TFG, ZNF326, SETD3, ENO2, H3C2, BUB1B, CNOT9, PSMG2, PPP2R1A, SFT2D3, RALB, COPS3, INTS13, RANBP2, NAA15, HSD17B4, DLST, CCT7, BTAF1, SARS1, AZI2, ATP5F1B, BUB3, MAPK14,
ANPEP, VPS4B, SGPL1, SFXN1, CAMKK2, P4HB, MYO1A, BRD2, CNPY3, MAP1B, ARL1, STAMBPL1, TXLNA, PKP1, GTF3C3, MBD3, SRSF1, RRBP1, SRRM2, PRKCB, LLGL2, PLK1, AP1G1, FUS, GNPAT,
DDX17, MYCBP2, STAB1, ALYREF, CAMK2G, RTCB, GART, CDC20, KRT5, DAP3, PEF1, MARK1, CPSF1, CBR3, BAG4, GNA11, RABL2A, BCAP31, PSMA4, SIGMAR1, LARP4, TMEM160, CPAP, CSNK2A1, PPL,
ATP6V0C, KIF2A, GRK5, YWHAQ, MYBL2, NOP58, MRPS6, PRAF2, CES2, UBQLN1, LRRC40, PTPN11, NDUFA5, PSMB5, HBZ, EIF4G1, RBM12, TCP1, BUB1, HBA2, TF, PSMA5, MAP1S, FAF1, TPD52,
GMDS, SDC3, PGK1, TAF12, DDX39A, HNRNPC, RAB5C, DDX18, SMURF1, RBBP6, PDCD6IP, KRT6A, OTUD4, DSG1, GLMN, PPP5C, RPL5, PDCD5, ABCD3, ZYX, NCOA5, RPL30, BRIX1, ACOX1, PPP2R2A,
NSMAF, DARS1, ANKRD11, SVIL, PPIA, H2AC25, SNRPB, PCNA, CUL9, TYMS, MAP2K3, ZNF317, ABCF1, MLKL, PUF60, PACS1, ITGA6, OLA1, SNAPC4, DDX5, SMARCA2, PPP1R10, PRPF4, CDH2, DNAJC7,
CASP10, RPL13, TCERG1, PAIP2, PAK4, EPS8L3, UBE2M, HSPA1L, GCN1, SNUPN, EIF4A1, PRPF8, CDC5L, SEC24B, ZRANB2, PPM1D, ZC3HC1, UNC80, ARFGEF2, SPIRE1, HSPA9, CAPZA2, AIMP1, UBR5, HSPA7,
COMMD3, FBL, LRRFIP1, RANBP17, COMMD5, RPTN, PTPN9, GPC6, RFX1, S100A9, STMN1, YES1, VARS1, MAD2L1, PARP4, UBN1, EWSR1, ITPR3, RHOA, EPN1, NOLC1, DYNC1I2, GLUD1, COPS7B, SNX13,
SYNGR2, DUSP3, TBKBP1, SERPINB12, CLTC, CD2AP, CDH1, MAP3K8, IK, CHD8, LTN1, CSNK2A2, SMAD4, GSTP1, TUBA1B, ARSB, MAP2K7, MAPK8IP3, MYL4, VDAC2, RBMX, VCL, ALDH3A2, SUGT1, SMARCB1,
CCND1, VTI1A, UHRF1, RPL38, PDAP1, HSPE1, NUP93, ELP1, ZCCHC8, AFDN, RPL19, UTP18, MAGOH, IARS1, CCT5, RABL3, EEA1, GAPDH, CPT1A, LEO1, PUM2, RPLP2, ANKRD17, CWC15, PSMD12,
RACGAP1, PRMT1, HBS1L, LRCH4, ASAH1, NQO1, APOBEC3C, MYO1C, ERAP1, RPS18, BLVRB, SEC61B, TSR2, GTPBP1, TARS1, PRPF19, ATP6V0D1, SIPA1, RBM7, H1-4, PLEK2, ECT2, LGALS4, PDS5B, RUVBL2,
ITGB1, NDC80, UCHL3, SCIN, RBM22, SF3A1, LSM3, RAB1A, EHMT1, H2AC13, PAWR, MATR3, WDR5, WDR45B, DAZAP1, CLASP1, DNMBP, UBASH3B, CEBPA, ARF5, RAB9A, PSMD11, NUP210, EPS8, ERCC1,
ACTC1, LRRFIP2, THOC2, CYP2C8, SYMPK, APOL2, VIM, CSTB, HSPA12A, HSPA4, USP15, PSMC2, SNRPC, NXF1, FLCN, CAPZB, MYH11, ITGA5, HEBP1, UBA1, PSMC3, FAM91A1, BABAM2, RPS16, CCT6A,
DNM1L, PRPF40A, PHB2, RAP1B, GNB1L, APOBEC3B, CCT3, KRT24, EEF1D, SQSTM1, CST4, KLHL12, TENM3, H2AC1, SMAP2, GTF3C1, PLOD1, IQGAP1, PNN, YWHAG, SUMO3, TGFBR1, BABAM1, RAP2B, CHEK1,
NAPG, RRP1, MTPN, ACTG1, EIF4H, RBM3, KLB, PYGL, DDX50, CLIC5, PYCR1, KRT9, SEPTIN9, YAE1, AHCY, FNTA, AGFG1, PPIH, WRNIP1, USP48, RANBP6, GNAI1, MEMO1, MAP2K4, RBM34,
ATP6V1E1, PICALM, ORC2, PCLAF, RO60, IGHM, H2BC13, USP39, PABPN1, ITSN2, CKAP4, LTV1, BMP2K, WDR48, RPL24, CAT, RAB2A, UNG, GABARAPL2, SFPQ, PSIP1, SCFD2, CD44, S100A16, MAPK1,
NIP7, TP53BP2, ECSIT, NRAS, SRPK2, MKI67, H2AC4, SSB, UNC45A, SMAD2, DEK, MPRIP, ATG4A, WDR1, TNK2, SSUH2, PRKAB1, HNRNPL, ADAMTSL4, ATF7IP, PGAM1, CARD10, STK24, WASHC4, ARF6,
YEATS4, H1-10, YTHDC2, PTBP2, SWAP70, TUBA1C, SMC1A, RPS21, PPP1CC, NUP205, PAFAH1B2, KRT80, SRP68, DNAJB1, KBTBD6, DOK1, PLCD3, TOMM34, NACC1, IKBKE, CCNB1, DYNC1LI2, RPS17, PSMB1, KRT76,
ARPC2, EHD4, SYNCRIP, CPNE1, XPO7, ERAL1, VCAM1, HIC2, H2AC6, PTGES2, MYO15B, CFL2, PDCD4, EIF2D, SCP2, SLC1A5, NQO2, PELO, TUBGCP4, VAV2, SIRT7, HSPA5, SREBF2, FLNC, MRPS14,
C18orf32, SMAD9, ARHGDIB, SNRNP200, ARPC4, GET3, CD9, IGHG2, RPL35A, IPCEF1, TIA1, SMU1, GAR1, KRT6C, MROH1, PDPK1, NCAPH, TAF9, CRKL, PPM1B, SELENBP1, GSDME, HSP90AA2P, GTF3C4, NUP155,
FLG, STX3, SNRNP40, DYNC1LI1, TOP2B, SURF4, PSTPIP2, SET, EIF3I, PI4KA, PITPNB, ARPC5, TOM1, BOLA2, GOSR1, HIRA, RPL7, PAXIP1, WASHC2C, RILPL1, GOLIM4, POU2F1, GPA33, MAGEE2, FEN1,
ANAPC2, IPO7, PABPC3, APC, KRT2, EIF3F, HNRNPDL, CPNE3, KLC1, MTOR, MYO1F, SNRNP27, SRSF5, STOM, RPL3, FNBP1L, DHX8, RMND1, EIF2B3, AFG2A, S100A6, SEL1L, UBE2NL, TMOD3, ARHGAP1,
DHX9, MED16, SART1, SRRT, CPNE4, CTNND1, HMGB1, SEC31B, FNIP1, ALDOC, NSF, PA2G4, TAGLN2, BAZ1B, NCAPD2, YBX1, CAVIN3, SRP9, RNH1, EPB41L3, PRKAG1, MARK3, CDK3, U2AF2, FARSB,
TBL2, NACA, PIP4K2C, ACOT11, MORF4L1, LRWD1, KRT31, SLK, LGMN, EIF2AK4, HSPA1B, ST13, PFKL, INO80B, EML4, H2AC20, PIK3R2, TUT4, ABO, FYCO1, HCFC1, VPS37B, HSPD1, GNB1, SQOR,
HNRNPD, EIF2B5, STXBP5, TUBA3C, RREB1, URGCP, PCBD1, GP1BB, RBBP5, APOB, DUSP23, PJA1, MYL6B, ITGA3, SSBP1, CHD2, RPS6KA5, RPL15, IFIT5, PPP1R12A, UBE2Q1, MCM6, PIN1, YBEY, H1-1,
SPINDOC, CHERP, CNOT3, TOP2A, UTP3, DYNC1H1, CAVIN1, SRSF6, EIF5B, NAPA, FLNA, GUCY2F, LRRC15, RPS10, TJP2, PAN2, MVP, BLOC1S5, RNPS1, PRKAA2, PLEKHH1, RNF17, RPS11, LACTB, RPL36AL,
ALDH9A1, EPPK1, SNRPA, PTGES3, RPS15A, PPP4R3A, PRPF31, PTBP1, SACM1L, KRT77, RPA3, MLEC, RHOT2, RPLP0, PBRM1, EXOC8, HDAC6, SF3A2, INTS12, MARS1, UPF1, ORC3, RAE1, ATG16L1, WDR36,
ACTR2, SGTA, PLEKHA2, SMARCC1, ERLIN1, SCAP, NRG1, CHD3, EIF2B4, ADAP1, CYCS, PRKCSH, FAM120A, AARS1, HSPA6, TUBB3, SRPK1, TSLIG3A, CORO1B, HADHA, PRPH, PFKFB2, PLEKHG3, SLC25A24, SRSF10,
PSMA3, CSTA, NR2C2, MTDH, NSDHL, EIF5A, CAPNS1, G6PD, SHOC2, MYH9, UCK2, PDIA4, TPM3, ATP6V1G2, BCKDK, SUPT16H, OSBPL10, MYH14, AP2M1, MRTO4, MAPK3, TNFAIP8, ANXA3, RPS23, RPL27,
DUT, MAT2A, SMC4, IGF2BP2, DIAPH1, LGALS3, DDX47, HLA-C, MYO1D, PPP2CA, ITPK1, CCDC50, SF3B1, CACYBP, MPP2, SNRPB2, LRP10, HUWE1, ATP5PO, HIP1R, VPS51, CUL3, HTRA1, G3BP2, EDC4,
MARK4, FASN, XPO1, DKC1, PLEKHA5, EIF4G2, TRMT1L, UPF2, EIF2S3, TTK, CARM1, ATRX, RBBP4, RANGAP1, LRRC59, IPO9, COPS2, PRDX2, CELF2, SPTAN1, SLC25A11, PRKACA, NCOR1, TRAPPC4, HNRNPA1L2,
COG6, PELP1, MIF, RAB3GAP1, ESD, CNN2, GAA, ACTB, FANCI, ARHGAP35, HNRNPUL1, POLR1A, C11ORF48, ARL2, HDAC1, CUL1, DECR1, CISD2, HSPA8, IQGAP3, FAU, NEK9, TUBB4A, ABLIM3, VPS25,
GNAS, ACADVL, RABL6, UBA52, HNRNPA0, SEPTIN2, MRPS22, RAI14, ENO1, CSK, KHSRP, HRNR, SNU13, NCBP1, ITGA4, WASF2, ARRB1, PKM, HSD17B10, TUBA4A, ACP1, UGDH, RCC1, STBD1, MOGS,
RPS9, PCBP1, SRP14, AKR7A2, RPL18, LYAR, SLC25A33, SOD1, YWHAH, GLO1, RPL27A, SLC25A1, RPS28, FDFT1, GRWD1, NONO, TRIM28, DNAJC10, MYO1B, SMARCA4, TTC9C, MSH2, PSMD1, CD59, WBP2,
VPS28, ARHGEF6, CYTH1, DBT, EPS8L2, HNRNPF, RCOR1, ACSS2, ALDOA, ARPC3, SRP19, CADPS2, CTNNB1, VAPB, SLC25A6, SF3B3, CLIC2, ACTR3, RUVBL1, H1-2, TIAL1, CTSD, TUBB4B, RBM39, SPTBN2,
SENP3, ERGIC3, MRPS11, ZWILCH, GRIPAP1, RPL36A, JAK1, RPL32, KRT17, SYNE2, FAM120C, NUP214, CDC23, FAR2, RPL31, DNAJC13, PLA2G4A, SIK2, CENPV, PSMA6, CYTH2, MIDEAS, CHMP4B, RPS3, LMNB1,
TNK1, HSPG2, PRKCI, STK3, MCAM, MMP2, RAB13, EPB41L1, NFKB1, GTF2I, TUBB1, ARF1, AHNAK, HLA-B, ANXA11, EIF4B, VAPA, CBS, POTEKP, GPN1, RAB39A, PPID, TMED9, FIG4, RNF130,
NUCLEOLIN, GET4, ACOT8, RBM45, TRIP12, CTPS1, ATG3, TPM1, PCNT, VDAC1, RAB8A, SNRPD3, EFTUD2, RHOG, ZNF768, YLPM1, MED4, CDC16, CHLSN, TUBGCP3, METTL13, RIF1, PLOD3, DDX1, UBE2S,
SCAMP1, KRT18, ARG1, F8, ACTN4, SMARCAD1, PPP3CA, ATP5ME, KANSL1, ATP6V1C2, TJP1, SLC3A2, ATP5F1A, CBX3, TUBA3E, ZNF362, MAP7D1, PAICS, BZW2, EXOC6, GSTK1, ARL8A, NELFCD, ILKAP, PURA,
MYL6, SDF4, ESR1, WNK1, GSTM3, CD63, TNIK, TRAP1, WIZ, ATP6V1D, DSG4, OXSR1, KIF2C, NIPBL, COBLL1, TUBGCP2, ACSL4, PTP4A1, PPA1, LGR5, RPL18A, RAB35, SLC2A1, HYOU1, PRKAR1A,
DEPDC7, NUDT21, KRT14, ACAP2, ALKBH7, XPO4, PRKCD, GALE, HLA-H, CSNK2B, ANXA2, PSMG1, COPZ1, ELAVL1, POLR2C, DISC1, DCTN3, COPS4, CNOT12, BAZ1A, CAPRIN1, STARD5, PLIN3, ANXA5, GTF3C5,
KRT6B, GOPC, GNAI3, S100A7, STX16, PHB1, RRAS, KLC4, RAB18, HNRNPK, SMCHD1, CORO1C, SEC22B, TMOD2, S100A11, EEF1A2, RPL17, NOP56, NAP1L4, RPL21, ITGB4, RPL13A, ACSM3, CYFIP1, LAP3,
GYS1, EHD1, AP1M2, NELFB, NDUFS3, EIF2B1, NUMA1, MCCC2, TUBB6, RPL37A, DSP, MACROH2A1, EPCAM, TGM1, RPL4, SIN3A, CEP63, TUFM, TKT, NFIC, AP2A1, SEC31A, SUPV3L1, RSL1D1, PTTG1IP,
CPSF4, AKR1C1, MRPS34, LAMP1, PHLDB1, AGR2, WASHC2A, GALK1, PLCB3, AIDA, SHC1, KARS1, AFG2B, PPM1A, CYTH3, APOE, MAPK8, AP3B1, TRA2A, PPP3CB, FLOT1, PGAM2, TUBA1A, CLDN3, COG4,
PPP1CA, RBM10, CPSF6, EIF3C, AIP, MAD1L1, DDX19A, MTA3, KIF5B, GSTO1, STAU1, PRKAB2, RCN2, EP400, CLINT1, RRP12, DDX6, PLEKHF2, RTN3, MYL12A, UCHL5, EEF1A1, KRT13, ANXA4, TUBG1,
RBM14, VAMP3, XRN2, DNAH2, PCMT1, THOC6, MCM3, HRAS, ERGIC1, RPS4X, NUP37, SLC25A4, USO1, TAF5L, EXOC2, FLNB, SSRP1, RPL34, TMPO, WASHC3, RBAK, CSE1L, U2SURP, ABCF3, SNRNP70,
IGKV1-5, BRD7, IGHG1, ACADM, H4C6, BCAP29, ADD3, TNPO1, MYO6, PPP1CB, FCHO2, ST13P4, GDI2, COPS5, EIF3E, HBE1, POFUT2, GRB2, SDCBP, PRDX1, PWP1, POF1B, CDK4, SMARCE1, TNFAIP2,
SMAD3, SERPINB2, SAFB, RBM4, RACK1, RBM12B, HNRNPU, EIF2AK2, MYO18A, SNX2, GBF1, MARCKS, PRDX4, REPS1, DOCK7, TOX4, FER, PPP6R3, EXOSC10, EXOSC3, DDX24, USE1, PLAA, PLS3, EEF1G,
RAB10, DGKE, SERPINB13, AAK1, IGF2R, SYK, LDHB, CLTB, XRCC6, CNOT1, FTO, PPIB, HLA-A, ATP5F1C, MTHFD1L, SERPINB4, FERMT1, BCCIP, XPO5, CSNK1A1L, SPIN3, SEPTIN14, GGH, CLP1, GEMIN4,
IPO4, XPNPEP3, DENND3, SLC7A1, SEPTIN8, MARCKSL1, VAMP7, SRSF4, PKN2, FUBP1, NPM1, PPT1, ARHGEF7, ACIN1, DYNLL1, POLD1, ZC3H15, LCP1, PRPF38B, DGKZ, KYAT3, MCM4, KIF5A, RPS8, ACSL5,
NAA38, VSIG8, CLTCL1, MDN1, GNA14, COPS7A, DCD, SRPX, UBR4, PRKAR2A, KDM1A, CAD, SOS1, TXN2, MUC13, SMARCD1, ADAM10, RPL22, LUZP1, KRT16, DCTN1, KPNB1, LDLRAP1, YWHAZ, ZNF638,
GSTM1, YTHDF2, MDH2, TBC1D2B, FTSJ3, CCM2L, BRD8, STXBP2, RTRAF, SNX12, SRP54, SH3GL2, VPS33B, CUL4A, SRSF7, SLC25A3, PRPF3, STX18, STK10, KIF11, RAD18, NIPSNAP2, SRRM1, GULP1, RRAS2,
PCF11, EXOC3, OSBP, CALML5, MCM7, MRPL19, SUPT5H, RBM8A, RFC5, HNRNPA2B1, CBLB, SAR1A, UBE2L3, NDUFV2, EIF3L, SPEN, HSPH1, ARR3, BCAS2, SNF8, PSMC4, ILF3, KRT15, NOP10, JUP,
ARHGAP8, DDOST, STOML2, RPS27, PPP1R9B, POGZ, TM9SF1, RASSF1, LRPPRC, STAT1, CDK5, LGALS7B, STK33, TWF1, COG3, RPS20, SERPINB3, GNB3, PUM1, ABR, SAG, MYO1E, RPL10, AGO2, MRPL43,
RAB5B, LYPLA1, INTS8, HNRNPH1, EEFSEC, CHMP1B, ZBTB7C, H2AC7, NIPSNAP1, SMG1, RPS6KA1, IQGAP2, PDS5A, SERBP1, MCM5, KPNA2, LARS1, SLC2A3, SSR4, PTK2, NENF, STK38, DSTN, MCM2, TLN1,
POLR1C, RPS6KA4, TTBK2, BID, KMT2D, FGD4, EEF2, FSCN1, RCC2, ILK, GPI, BEND5, FNTB, CBL, CDC42BPB, CAP1, HTT, EIF3B, SAR1B, TPM2, WNK2, BRD4, STX17, ADNP, SMC3,
PFKM, ACTR1A, DOCK8, ROCK2, DGAT2L7P, PDXK, CCT4, DTYMK, KIFBP, MOV10, TRUB1, TOMM70, RAD21, RBM15, F7, SCAMP3, PPIL1, NSUN5, EIF3G, NEXN, STARD10, BROX, RAP1A, EBNA1BP2, RPS24,
PPFIA1, IGF2BP3, BCLAF1, HNRNPAB, PHF5A, CANX, ETV6, MAP3K3, XRCC5, ATXN2L, VTN, EFHD2, H2BC21, COPS6, TBC1D15, HACD3, PDZD8, IGF2BP1, STEAP3, LDHA, AURKA, NUP88, SH3BP5, COPG1, PDIA6,
ANAPC7, KRT82, NTPCR, ATM, H2AC21, NOC3L, IRGQ, MAPKAPK3, PLRG1, CKB, MAP3K11, ACBD5, TP53I3, PCCB, SLC25A13, PABPC4, BLM, SETX, DSC1, VPS26A, KIDINS220, ACAT1, EEF1B2, DNM2, H3-4,
MRE11, MAP2K2, KRT78, DDX21, EPS15L1, ZNF462, TPR, SEC24A, EMG1, ATP6V1C1, RHOT1, ANXA6, GMPS, GYG1, ZNF592, PPP2R2B, RAB23, DCTN2, DAB2, KLC2, EIF2S1, SND1, TFRC, CAPZA1, GNE,
DDX39B, TXLNG, CDK2, PES1, TAP1, U2AF1, ATG4B, LENG9, MAPRE1, STXBP3, SMC2, STRAP, DOCK1, PRKCA, THRAP3, YBX3, HBG2, RBBP7, CAND1, NBR1, LRBA, DGKQ, SREK1, CHD4, DDX20,
RAN, SAMHD1, MYH10, SNAP23, ELMO3, ZSCAN12, QPCT, NAA10, WASL, RABAC1, HMGB2, NHP2, ELF2, MED12L, ESYT1, TLN2, STK4, SNAPIN, PHGDH, SHMT2, IDI1, B3GAT3, RAC2, IRS4, TAP2,
UBE2N, STX12, ELMO1, CDK1, PDIA3, AXIN1, MARK2, AGPS, AP1B1, COG1, NARS1, EPRS1, RAP1GDS1, RPS19, KTN1, RNF32-DT, YWHAB, EEF1E1, ACTL6A, PFN1, POLR1F, SF1, PTBP3, PIK3C2B, DDX3X,
NECAP2, PARP12, MSH6, GOSR2, SNX4, YY1, CDC27, RBM17, NR2F6, DAPK3, RPS13, AP3S1, ARPC5L, RPL23, MTHFD1, GNB4, ANP32A, RPS14, ARL6IP1, CDK7, FN1, BCKDHA, HTATSF1, SART3, EXOC4,
RASL11A, PFDN2, CHMP5, RING1, RPL28, ATAD3B, CLIC1, SHB, CYP4Z2P, DST, TMC1, RPL35, HIP1, PIK3R4, RBM28, OAT, MSN, PRDM12, RPS15, RIPK3, H2AC14, DLAT, RPS5, EXOC7, ATP9A,
POLE, EXOSC6, CHMP1A, SNRPD1, H2AC19, XPO6, USH1C, CD46, TRIM45, NUDT1, SERPINB6, VPS36, FERMT3, DHX16, HLTF, RALY, SCYL2, SEC23A, RAB33B, EGFR, STRBP, AP3D1, WDR11, GLRX3, AK2,
NUP153, PARP1, STON2, AKT1, FLG2, ARF4, DOCK6, RPS3A, RFC1, NCAPG, WDR62, EIF5, CLTA, FUBP3, EPHA2, MAPK7, HSPB1, HSP90B1, RFC2, IDS, NF2, MTA2, TMED10, SCRIB, AGK,
VPS33A, SNCA, CAB39, TBC1D4, RAVER1, SF3B4, CALR, DDB1, YWHAE, ARAP1, RABEP1, PSMB2, SPECC1, APEX1, ATR, RCBTB1, UBD, RALA, NF1, CAMK1D, HMGA1, RAB7A, CUL2, SEC61A1, NSUN2,
MEF2C, PYGB, ZNF512B, COPA, KRAS, PPP1R7, RAB11A, VRK1, PIM1, DHX15, KIF4A, UBXN1, EIF3A, ATP6V1G1, MAP1LC3A, SCARB2, ALB, IQCB1, CNOT10, CKAP5, INTS3, TK1, MAP1LC3B, SNRPE, LIN7C,
STAG2, HNRNPH2, GATAD2B, EIF4E, NR2F2, HSPA4L, RPS26, PLEKHA7, RPL29, SNX1, PSMA2, AIMP2, GANAB, SLC16A1, GIGYF2, STRN3, SCAMP2, VPS4A, EPS15, NSMCE3, NEDD4, CBR1, DSC2, KHDRBS1, DGKK,
MAP4, RAPGEF4, NUF2, STAM, INTS1, PRCC, RXRB, DIAPH3, PIGK, SHROOM3, PPP2R1B, GSPT1, SPR, PSMA1, DNAJA2, VAC14, RHOC, EPB41, SNW1, GTPBP4, PIK3R1, PSMD2, KIF20B, NUP50, UBAP2L,
ATP6V1B2, PRKAA1, IWS1, SCFD1, KRT4, TNRC6B, CTNNA1, RFX5, PSME3, RPS7, ATP1A1, CCDC22, LARP1, LUC7L3, HBG1, CDKN2AIP, AIFM1, GAK, MYL12B, PARVA, UMPS, ATP5MG, ERLIN2, KCNAB1, RARS1,
PSEN1, NCKAP1, VGF, STAG1, ANK1, TFAM, KRT27, RPL8, LSM12, MBNL1, PEBP1, G3BP1, PTPN23, GATAD2A, GOLGA7, ATP6V1A, RPL26, MYBBP1A, PFN2, PFKP, TPD52L2, PDE4D, MET, USP9X, DDX41,
VTA1, UBL4A, RPS6, TBK1, PTGFRN, EXOC1, LUZP2, RPL23A, STIP1, FLOT2, H2BC9, SNX14, PYGO1, GSK3B, MAP7, PRP4K, KANK2, PLCB1, SNRPG, THAP1, ABLIM1, WDR77, MVB12A, ECH1, H2AZ2,
COPE, ALDH2, ERCC6L, KRT85, PTPN1, MYO7B, MOSPD2, KRT1, STX4, TXN, PAK1, NRBP1, ACOT13, NCOR2, SNX3, ITGA2, C11orf58, TRAPPC3, HADHB, HAUS7, SAFB2, PSMC6, LRRC57, RPL7A, ATP1B3,
UBTF, CTSA, ZW10, MLH1, CCNT1, NAT10, RAB43, RPL10A, EIF4A2, PRDX6, BPNT1, PLEC, ZMYND11, TECR, ANKFY1, POLR1B, PSMB4, CDC42, AURKB, PDCD6, HNRNPR, SRSF2, GOLGA2, APRT, UBC,
TANK, RAB19, PDLIM5, SARNP, LGALS3BP, RAB11B, GLYR1, PITPNA, NEK1, LRRC47, RASSF5, CDK12, MINPP1, DNAJA1, GNL3, MAP1A, SLC2A14, KRT35, TBL1XR1, RPS6KA6, AKAP8, RPN2, TMEM109, UBQLN2, CDSN,
RPS25, PRRC2C, SCAF8, ZNF207, PHACTR4, GTF2B, RPS2, ARID1A, ACSL3, PRKDC, SMARCC2, NOM1, NUDT4, KRT19, KRT73, DRG1, RBMXL2, MYOF, MRPS9, LBR, RSU1, AP2S1, SUMO2, RAB15, SPTA1,
BEND3, NUP107, CFL1, SNPH, CPSF2, PRPF6, SRSF11, DOCK2, WDR33, TGFBR2, GPRC5A, RINT1, ETF1, HEATR1, ERH, ITGB5, DIMT1, SGK3, EIF3D, GSN, RIGI, SRC, PLLP, ATP2A2, STX5,
BRI3BP, TAOK2, COL8A1, ANP32B, ATG7, TSPAN8, POLR2E, IST1, USP8, UACA, TRPV4, MRPS28, SF3A3, GRIA2, LAS1L, CDK13, KNL1, ECPAS, EIF3M, CHD7, CAMSAP1, TTC39B, TAF15, FHOD1, ARHGEF2,
WAPL, DIDO1, TPX2, CHUK, PFKFB3, ZWINT, KIFC1, ARHGEF10L, GMFB, NUDC, GTF3C2, XPOT, TANC2, GFAP, FBXO22, MRPS23, RBM15B, CCAR1, PIP, ATP6V1H, KNTC1, RDX, AAMP, LUC7L2, KRT10,
RPL14, PIGS, ACTA2, H2BC11, VPS35, EIF5A2, RPSA, LYZ, ARFIP1, POLR2A, H1-5, CTSH, NDUFA2, CPSF3, LIN7A, PSMD13, PSMB3, EXOSC9, EIF4G3, SYNPO, TP53BP1, LGALS1, DNAAF5, HSP90AA1, ANAPC1,
ANXA7, ALPP, ANKHD1, ARHGAP21, SEC24C, PACSIN1, TGFB3, ITGAV, HDLBP, SNRPD2, MX1, PRKAG2, RPA1, RPS29, MAGED2, EIF3H, COPRS, NEDD8, KTI12, ACTN1, GABARAP, RAB5A, RPL10L, STX7, ALDH1B1,
FCSK, PRPS2, TMEM33, S100A8, CIZ1, EXOC5, CALCOCO2, MACF1, RBX1, APBB1IP, GBE1, ASPSCR1, BET1, RPRD1B, SERPINB1, ULK3, ARID5B, TRIM41, DOCK5, TTN, ETHE1, GEMIN6, PKN1, LAMB2, SDHA,
LPCAT2, PSMD4, ANXA9, SEH1L, SEPTIN11, TGM2, TEX10, CHCHD3, RBM4B, GSK3A, LMNA, RAB12, HNRNPH3, CCT8, COPB1, SNRPA1, GNB2, CDIPT, FRMPD3
